Monocyte, Pancreas
Homo sapiens, CellMarker 2.0

Cell Ontology: CL:0000576
Papers: Single-cell transcriptome analysis of tumor and stromal compartments of pancreatic ductal adenocarcinoma primary tumors and metastatic lesions. Genome medicine 2020 (PMID 32988401)
Tissue: Pancreas
Condition: normal

Marker genes (2):
- CD68 (CD68 molecule): experiment (PMID 32988401)
- CSF3 (colony stimulating factor 3): experiment (PMID 32988401)
